Organism: Homo sapiens
Source: miEAA, miRTarBase mature

microRNAs (2):
hsa-miR-124-3p, hsa-miR-26b-5p

microRNA set: CARD14
